Organism: Homo sapiens
Source: ChEA3, ARCHS4 co-expression library
Content: the 300 genes whose expression follows the factor's most closely across public RNA-seq samples

Co-expressed genes (300):
SMC1B, SPATA22, INCA1, ZCWPW1, SPO11, TOPAZ1, DAZL, SYCE1, ZDHHC20P1, CCDC73, MAJIN, CCNB3, CT47B1, RAD51AP2, TEX13D, TEX15, SCML1, OR9K1P, SMC3, DMRTC2, SLC16A6P1, HERC5, HORMAD1, TDRD9, TEX19,
SYCP3, STK31, TCEA1P3, PHF8, IQCB1, RNF212B, DMRT1, ZACNP1, TKTL1, DDX4, PHF20, ESCO2, RBM46, DCAF4L2, TEX30, TDRD1, SLC25A31, CSE1L, TSPY7P, HORMAD2, TSPYL6, TRMT10B, SYCP2, SYCP1, ZNF518A,
WEE1, FAM9C, HLTF, MEIKIN, SNRPGP12, ADAD1, TEX12, FKBP6, TDRD6, CLOCK, SPDL1, ZNF541, TENT5D, SSX2, TPTE, MAEL, FBXO47, ANHX, TP53TG3F, SSX2B, METTL18, REC114, PAGE2B, ZNF859P, RNF17,
MAPDA, PPP1R13B, WDR3, DMRTB1, SYNGR4, DDX43, GEMIN5, PPP4R3C, PNLDC1, MBTPS2, GOLGA4, MAGEC1, IPO7, RNF212, GCFC2, ERCC6L, MAP7D2, SMC4, NAA11, PIWIL2, TRIP13, TENT4B, UPF3A, SASS6, OR9G3P,
JADE3, RBBP7, SCML2, SH2D4A, ANP32B, TULP3, PTEN, DPEP3, OOEP, BRCA2, FAM228A, NOC3L, PDCD2, USP17L8, EIF1AX, TSPY2, GDF9, BTBD10, MATR3, CT45A6, SSX3, PASD1, CSNK1A1, ANKRD31, NCAPH,
SPDYA, ATP11C, HSF2BP, PCNA, DZIP3, RAD54B, RFXAP, BEND4, SRPRB, TUBA3D, ALG13, EIF5B, IER3IP1, INSYN2A, DONSON, GAGE12H, HPS5, CENPU, BTG4, NAP1L1, CBR4, NLRP5, CCT2, ZNF840P, CCDC18,
OR4A43P, ZNF85, RPS20P33, SUZ12, GXYLT1, GNL2, GEN1, TIMM17A, AGAP4, CNTD1, NLRP9, MT1HL1, HENMT1, RBBP8, AURKA, CDC42BPA, SEC63, EBLN1, NUP155, YTHDC1, KIF20B, ZNF280B, SHCBP1, MEIOB, TMEM33,
TTF2, MAGEC2, PDHA1, SBNO1, DCAF13, ACTL8, OOSP2, SYNCRIP, TRIM77, CPSF2, HELLS, SPACA1, DTL, YPEL3, TUBBP5, CFAP58, SOHLH2, NOL8, IQSEC1, PRDX4, NIPBL, DNMT1, HLA-E, KPNA7, CACUL1,
PPP1CB, NEMP2, ZBTB25, PI4K2B, CD2AP, ZCRB1, CLSPN, WEE2, UIMC1, PPP6R3, DCAF4L1, RAD50, RAD51AP1, TLE5, ARRB2, GPBP1, METAP2, NUP35, RARS1, ZNF280C, E2F3P1, TEX11, TDRD15, GAGE12J, GTSF1,
DNAJC2, ASZ1, LUZP4, ACCSL, MAP7D3, KIAA0513, FANCI, CYBA, ARMC1, SUN2, CCT4, CCDC200, MAGEB2, UBA2, PAIP1, MAPK8IP3, HFM1, TEX14, TASOR2, EIF3J, MAD2L1, HCCS, GOLIM4, KTN1, MAK16,
CCT5, BMS1P19, RIF1, MEIOC, CCT6A, TRMT10A, DLGAP5, DNAJB2, ABR, PSMD12, SETD6, PBXIP1, MEIOSIN, CIRBP, NAA15, CDCA2, PSMA8, SMC2, EIF4EBP2P3, CHM, LIMD2, IGHVII-40-1, SH3RF1, CLSTN3, CALM3,
PITPNM1, GAGE2A, TSPY11P, FARSB, CHEK1, BNC1, TUBB8P7, RSL1D1, USP17L4, ZAR1L, ATXN7L3, OBI1, ABCE1, MORF4L1, LARP4, TUBB8B, DSCR8, BLOC1S5, GMIP, STAT6, PSMG1, BUB1B, PTK2B, WBP2, TUBB7P

Transcription factor: YY2 (YY2 transcription factor)
